# C4-dicarboxylate transmembrane transporter activity

Organism: Sus scrofa
Source: Gene Ontology annotations
Aspect: molecular function
Evidence codes: IEA electronic annotation

Enables the transfer of C4-dicarboxylate from one side of a membrane to the other.

Genes annotated directly (1):
- SLC13A2 (solute carrier family 13 member 2): enables, IEA

Further genes annotated to more specific terms (10):
SLC13A5, SLC1A1, SLC1A4, SLC1A5, SLC1A6, SLC25A10, SLC25A12, SLC25A13, SLC25A22, UCP2

Identifier: GO:0015556
Parent terms: is a dicarboxylic acid transmembrane transporter activity
Child terms with annotated genes: oxaloacetate transmembrane transporter activity (2); fumarate transmembrane transporter activity (1); malate transmembrane transporter activity (2); succinate transmembrane transporter activity (3); L-aspartate transmembrane transporter activity (8); D-aspartate transmembrane transporter activity (1)
